# GOBP_NEGATIVE_REGULATION_OF_BINDING

Organism: Homo sapiens
Source: MSigDB 2026.2.Hs, GO biological process

negative regulation of binding

Members (36):
LEF1, RSF1, DNAJB2, ROCK1, SYMPK, EFHB, MAPK8, SUMO4, STYX, RACK1, TMC8, PSME3IP1, ZNF593, BAX, ILRUN, WAPL, JUN, AURKA, NES, TFAP4, HMGA2, MITD1, PEX19, IFI16, PTPRF,
SOX11, CPNE1, NFIB, XIRP1, ITGB1BP1, BTAF1, DDX11, GTF2F1, SLPI, E2F1, GOLGA2

Exact source: GO:0051100
